Disease: Bardet-Biedl syndrome 21
Species: Mus musculus
Database: Alliance of Genome Resources disease annotations
Description: A Bardet-Biedl syndrome that is characterized by obesity, postaxial polydactyly, retinal degeneration, and mild cognitive impairment and that has material basis in homozygous mutation in the C8ORF37 gene on chromosome 8q22.
Identifier: DOID:0081010
Synonyms: BBS21
Parent terms: is a Bardet-Biedl syndrome
Evidence codes: IEA electronic annotation

Associated genes (1):
- Cfap418 (cilia and flagella associated protein 418): implicated via orthology, IEA based on CFAP418 (Hsa)
